Diceros bicornis minor: curated Gene Ontology annotations
Source: UniProt-GOA
Evidence codes: ISS sequence or structural similarity

extracellular exosome (cellular component, GO:0070062)
- APOE (Apolipoprotein E): located in, ISS

extracellular region (cellular component, GO:0005576)
- APOE: located in, ISS

extracellular vesicle (cellular component, GO:1903561)
- APOE: located in, ISS

multivesicular body, internal vesicle (cellular component, GO:0097487)
- APOE: located in, ISS

melanosome organization (biological process, GO:0032438)
- APOE: involved in, ISS
